Organism: Homo sapiens
Source: Rat Genome Database disease ontology annotations
Evidence codes: EXP inferred from experiment; IAGP association of genotype and phenotype

Genes annotated directly (6):
- ELP4 (elongator acetyltransferase complex subunit 4): IAGP from ClinVar
- NHS (NHS actin remodeling regulator): IAGP from ClinVar PMID:31690835
- OTX2 (orthodenticle homeobox 2): EXP from CTD; IAGP from ClinVar; IAGP from OMIM; 8 more
- PAX6 (paired box 6): IAGP from ClinVar; IAGP from ClinVar PMID:16407227; IAGP from ClinVar PMID:28492532
- SMARCA4 (SWI/SNF related BAF chromatin remodeling complex subunit ATPase 4): IAGP from ClinVar PMID:24658001; IAGP from ClinVar PMID:25741868
- WNT7B (Wnt family member 7B): IAGP from ClinVar PMID:25741868

Disease: syndromic microphthalmia 5
A syndromic microphthalmia characterized by unilateral or bilateral microphthalmia or clinical anophthalmia and variable additional features that has material basis in heterozygous mutation in the OTX2 gene on chromosome 14q22.3.
Identifier: DOID:0111806
Synonyms: ANOPHTHALMIA-MICROPHTHALMIA SYNDROME; MCOPS5; MCOPS5 RETINAL DYSTROPHY, EARLY-ONSET, WITH OR WITHOUT PITUITARY DYSFUNCTION,; OTX2-RELATED SYNDROMIC MICROPHTHALMIA; syndromic microphthalmia/anophthalmia due to OTX2 mutation; syndromic microphthalmia type 5
Parent terms: is a autosomal dominant disease; is a syndromic microphthalmia
